Nuclear DNA-directed RNA polymerase complex
Homo sapiens, Enrichr library Jensen COMPARTMENTS

Set type: proteins located in a subcellular compartment
Resource: http://compartments.jensenlab.org/

Genes (118):
- POLR1F (RNA polymerase I subunit F)
- POLR3F (RNA polymerase III subunit F)
- POLR1C (RNA polymerase I and III subunit C)
- INTS6 (integrator complex subunit 6)
- MED4 (mediator complex subunit 4)
- TBP (TATA-box binding protein)
- ERCC3 (ERCC excision repair 3, TFIIH core complex helicase subunit)
- RPRD2 (regulation of nuclear pre-mRNA domain containing 2)
- POLR2I (RNA polymerase II subunit I)
- URI1 (URI1 prefoldin like chaperone)
- GTF2F2 (general transcription factor IIF subunit 2)
- INTS2 (integrator complex subunit 2)
- TAF11 (TATA-box binding protein associated factor 11)
- CCNH (cyclin H)
- GTF2H5 (general transcription factor IIH subunit 5)
- PRIM1 (DNA primase subunit 1)
- POLR2H (RNA polymerase II, I and III subunit H)
- POLR3C (RNA polymerase III subunit C)
- TAF5 (TATA-box binding protein associated factor 5)
- GTF2H4 (general transcription factor IIH subunit 4)
- PAF1 (PAF1 component of Paf1/RNA polymerase II complex)
- CDK7 (cyclin dependent kinase 7)
- POLR2M (RNA polymerase II subunit M)
- TADA3 (transcriptional adaptor 3)
- POLA1 (DNA polymerase alpha 1, catalytic subunit)
- TAF7 (TATA-box binding protein associated factor 7)
- GTF2H1 (general transcription factor IIH subunit 1)
- TAF3 (TATA-box binding protein associated factor 3)
- POLR2A (RNA polymerase II subunit A)
- TAF2 (TATA-box binding protein associated factor 2)
- CRCP (CGRP receptor component)
- TAF9 (TATA-box binding protein associated factor 9)
- MCM3 (minichromosome maintenance complex component 3)
- TCEA1 (transcription elongation factor A1)
- ERCC1 (ERCC excision repair 1, endonuclease non-catalytic subunit)
- GTF2H3 (general transcription factor IIH subunit 3)
- MED10 (mediator complex subunit 10)
- POLR2E (RNA polymerase II, I and III subunit E)
- POLA2 (DNA polymerase alpha 2, accessory subunit)
- TAF8 (TATA-box binding protein associated factor 8)
- SUPT3H (SPT3 homolog, SAGA and STAGA complex component)
- POLR1B (RNA polymerase I subunit B)
- MED31 (mediator complex subunit 31)
- MED14 (mediator complex subunit 14)
- POLR3K (RNA polymerase III subunit K)
- INTS9 (integrator complex subunit 9)
- INTS10 (integrator complex subunit 10)
- TAF13 (TATA-box binding protein associated factor 13)
- TAF4 (TATA-box binding protein associated factor 4)
- TAF1L (TATA-box binding protein associated factor 1 like)
- MYO6 (myosin VI)
- MNAT1 (MNAT1 component of CDK activating kinase)
- CDC73 (cell division cycle 73)
- POLR1A (RNA polymerase I subunit A)
- ZNF768 (zinc finger protein 768)
- TRRAP (transformation/transcription domain associated protein)
- TAF10 (TATA-box binding protein associated factor 10)
- POLR2B (RNA polymerase II subunit B)
- TAF5L (TATA-box binding protein associated factor 5 like)
- POLR2D (RNA polymerase II subunit D)
- GTF2A2 (general transcription factor IIA subunit 2)
- POLR2K (RNA polymerase II, I and III subunit K)
- PEX2 (peroxisomal biogenesis factor 2)
- POLR2L (RNA polymerase II, I and III subunit L)
- INTS12 (integrator complex subunit 12)
- SKIC8 (SKI8 subunit of superkiller complex)
- POLR3H (RNA polymerase III subunit H)
- RECQL5 (RecQ like helicase 5)
- POLR3D (RNA polymerase III subunit D)
- INTS7 (integrator complex subunit 7)
- ERCC4 (ERCC excision repair 4, endonuclease catalytic subunit)
- POLR1E (RNA polymerase I subunit E)
- POLR2J3 (RNA polymerase II subunit J3)
- POLR3E (RNA polymerase III subunit E)
- POLR2F (RNA polymerase II, I and III subunit F)
- TBPL1 (TATA-box binding protein like 1)
- POLR1G (RNA polymerase I subunit G)
- GTF2A1L (general transcription factor IIA subunit 1 like)
- RPAP2 (RNA polymerase II associated protein 2)
- INTS1 (integrator complex subunit 1)
- TAF1 (TATA-box binding protein associated factor 1)
- POLR2J (RNA polymerase II subunit J)
- GTF2B (general transcription factor IIB)
- CTR9 (CTR9 component of Paf1/RNA polymerase II complex)
- INTS8 (integrator complex subunit 8)
- INTS5 (integrator complex subunit 5)
- CTDP1 (CTD phosphatase 1)
- POLR2G (RNA polymerase II subunit G)
- GTF2A1 (general transcription factor IIA subunit 1)
- MMS19 (MMS19 cytosolic iron-sulfur assembly component)
- POLR1D (RNA polymerase I and III subunit D)
- TAF4B (TATA-box binding protein associated factor 4b)
- POLR2C (RNA polymerase II subunit C)
- KAT2A (lysine acetyltransferase 2A)
- MED6 (mediator complex subunit 6)
- ERCC2 (ERCC excision repair 2, TFIIH core complex helicase subunit)
- GTF2F1 (general transcription factor IIF subunit 1)
- GTF2E2 (general transcription factor IIE subunit 2)
- INTS11 (integrator complex subunit 11)
- POLR3B (RNA polymerase III subunit B)
- TAF9B (TATA-box binding protein associated factor 9b)
- GTF2E1 (general transcription factor IIE subunit 1)
- POLR3GL (RNA polymerase III subunit GL)
- RPRD1B (regulation of nuclear pre-mRNA domain containing 1B)
- MED18 (mediator complex subunit 18)
- LEO1 (LEO1 component of Paf1/RNA polymerase II complex)
- RTF1 (RTF1 homolog, Paf1/RNA polymerase II complex component)
- POLR2J2 (RNA polymerase II subunit J2)
- PPARGC1A (PPARG coactivator 1 alpha)
- TAF7L (TATA-box binding protein associated factor 7 like)
- POLR1H (RNA polymerase I subunit H)
- GTF2H2 (general transcription factor IIH subunit 2)
- RPRD1A (regulation of nuclear pre-mRNA domain containing 1A)
- INTS4 (integrator complex subunit 4)
- POLR3A (RNA polymerase III subunit A)
- POLR3G (RNA polymerase III subunit G)
- INTS3 (integrator complex subunit 3)
- TAF12 (TATA-box binding protein associated factor 12)
